microRNA set: DPY19L3
Species: Homo sapiens
Database: miEAA, miRTarBase mature

microRNAs (41):
- hsa-miR-6721-5p
- hsa-miR-30a-5p
- hsa-miR-378h
- hsa-miR-378b
- hsa-miR-422a
- hsa-miR-27a-3p
- hsa-miR-378d
- hsa-miR-4533
- hsa-miR-483-3p
- hsa-miR-4782-5p
- hsa-miR-30e-5p
- hsa-miR-378e
- hsa-miR-4638-3p
- hsa-miR-5189-5p
- hsa-miR-1285-3p
- hsa-miR-6757-3p
- hsa-miR-516b-5p
- hsa-miR-191-3p
- hsa-miR-6748-3p
- hsa-miR-30d-5p
- hsa-miR-378f
- hsa-miR-378a-3p
- hsa-miR-1299
- hsa-miR-30b-5p
- hsa-miR-5699-3p
- hsa-miR-3187-5p
- hsa-miR-378i
- hsa-miR-4421
- hsa-miR-612
- hsa-miR-3190-3p
- hsa-miR-3202
- hsa-miR-30c-5p
- hsa-miR-6860
- hsa-miR-3121-3p
- hsa-miR-603
- hsa-miR-8485
- hsa-miR-4470
- hsa-miR-6773-3p
- hsa-miR-5706
- hsa-miR-4520-3p
- hsa-miR-378c
